Organism: Drosophila melanogaster
Source: Alliance of Genome Resources disease annotations
Evidence codes: IEA electronic annotation

Associated genes (1):
- CrebA (Cyclic-AMP response element binding protein A): implicated via orthology, IEA based on CREB3L1 (Hsa)

Disease: osteogenesis imperfecta type 16
An osteogenesis imperfecta that has material basis in contiguous gene deletion on chromosome 11p11.
Identifier: DOID:0110345
Synonyms: chromosome 11p11.2 deletion syndrome 91.3-KB; OI16; osteogenesis imperfecta type XVI
Parent terms: is a osteogenesis imperfecta
